Compound: MOLINDONE
Species: Homo sapiens
Database: DSigDB
Evidence: ChEMBL activity

Targets (2):
- EHMT2 (euchromatic histone lysine methyltransferase 2): Potency 18887.6 nM
- DRD1 (dopamine receptor D1): Potency 14125.4 nM
